# JRKL (JRK like)

Organism: Homo sapiens
Source: ChEA3 tissue library, urinary
Content: genes co-expressed with the factor in samples of this tissue

Co-expressed genes (299):
TMEM123, RCN1, ADAM9, LMAN1, FAS, CDC50A, BIRC2, TRAM1, SMIM15, ERAP1, IKBIP, SNX16, ITGB1, TMED7, TGFA, PLOD2, HPS3, P4HA1, COPB1, TWF1, CCDC82, SPCS3, CMPK1, GALNT7, SLC35B3,
MET, C5orf15, NBN, PRRC1, PHTF2, ACTR2, ATP2C1, GNG12, CAV2, SCARB2, ZBTB1, CLDN12, HMGN4, PON2, ERLEC1, TMEM263, GOLT1B, RP11-686D22.7, EFR3A, GTF2H1, FZD6, BBS10, RAB18, SEPTIN7, ANKRD49,
PLK2, PCNP, RP11-488L18.4, RP11-835E18.4, STAT1, RP11-686D22.3, BIRC3, IGFBP3, SLC25A24, TCEA1, AC069282.6, AP3S1, ITGAV, ITFG1, CALU, EDA2R, ALCAM, FAM3C, IMPA1, ANKMY2, RECQL, YIPF5, VLDLR, UFL1, NMI,
ACBD3, LL0XNC01-116E7.1, SNX6, EDIL3, ERGIC2, VPS41, TFG, POT1, TMEM167A, DRAM1, NCBP2, ZNF625-ZNF20, RP11-578O24.2, GLIPR1, RB1, KCTD9, EGFR, RP11-885L14.1, TGFBI, DDX43P3, REEP3, SEL1L, ZFP91, OSMR, GAS2L3,
ERP44, SLC71A2, SRI, M6PR, ZNF311, SNAP23, CSNK1A1, YAP1, STK17A, BTBD10, HSP90B1, PANX1, NLRP3P1, GBP3, TMED2, TANK, RP11-3B12.4, JKAMP, CCDC50, RP11-111K18.1, ALPK2, ATP13A3, SLC71A1, TBK1, ANO6,
OSGIN2, MED7, TRIQK, RAB6A, NBPF8, TMX3, XXBAC-BPG170G13.31, DPY19L1, LOX, SYPL1, YWHAG, ARHGAP42, CHM, NRG1, CSNK2A1, ARL6IP5, DUS4L, CDK6, PPP1R3B, MTPN, RNF6, TMOD3, WASHC5, TIGD7, VPS37A,
PRKCI, OAS1, BLZF1, TLR3, DERL1, ZNF12, VN1R108P, MAN2A1, RP11-242D8.2, ARL1, ARMC1, ZC2HC1A, POGLUT2, OSBPL8, NDFIP2, DHX32, VCAN, SEPTIN10, TAX1BP1, TES, CAPZA1, KDELR2, PAK2, CORO1C, ATF1,
LIG4, SHLD2P3, RSU1, WDFY1, SERINC3, ARPC3, GPR107, MYO1E, SLC25A46, IBTK, LOXL2, EPDR1, ARL6IP1, SNX7, SPIN4, SCYL2, TGFB2, LL0XNC01-116E7.5, VEZT, INSIG2, ELFN2, ZNF137P, SPTY2D1, TMEM87A, SGCE,
ATP10D, UBE2H, CH17-8C20.4, CASP4, IFIT2, TM9SF3, MFAP3, KDELR3, SLC39A6, NT5C3A, RP11-576C2.1, RPN2, AIDA, PI4K2B, CAP1, RRM2B, CASK, NIPA1, TRIM5, B4GALT5, OR10Y1P, BCAP29, BIVM-ERCC5, LRIF1, SEMA3C,
ZSCAN32, KCTD11, OGFRL1, RAI14, PDIA3, PGM3, NEDD1, SAMTOR, ABHD13, FAM114A1, SEMA3A, BPNT2, SEC24A, USO1, BDNF, TNFRSF10A, IFI44, ADAM18, OOSP1P2, NR3C1, HDAC9, TMEM248, TVP23B, TFPI2, ANKIB1,
TLCD4, GOLM2, SNX10, ARMCX3, RP11-339F13.2, GNG10, SLC25A43, ARPC5, DLG1, MYBL1, BICD1, NMNAT1P3, TPM1, MED4, HNRNPA1P16, STT3A, MTMR2, DPM1, MYOF, MYO1B, TUSC3, PGAM1P1, RAB2A, DYNC1I2, SH3GLB1,
ARL4A, OCIAD1, ARF4, VPS26A, UBA6, EXOC1, RP11-115N12.1, MAP4K5, C8orf48, ACTR3, STT3B, GLIPR1L1, LCA5, ZNF112, ZBTB26, HAVCR1, RP11-142C4.4, DORIP1, CH17-140K24.5, MYL12A, PTBP3, CD58, SNX24, TM9SF2
